Organism: Homo sapiens
Source: Harmonizome dataset CTD Gene-Chemical Interactions
Set type: chemical
Association: gene-chemical associations by manual literature curation
Measurement: association by literature curation

Genes (20):
ABCB11, AKT1, BIRC5, CASP3, CCNA2, CCND1, CCND2, CCND3, EIF4E, EIF4EBP1, EIF4G1, F3, MTOR, NOS3, PTGS2, RB1, RPS6, RPS6KB1, SIRT1, TNF

Set: everolimus
Link: http://ctdbase.org/detail.go?type=chem&acc=C107135
